Organism: Rattus norvegicus
Source: Gene Ontology annotations
Aspect: molecular function
Evidence codes: IBA biological aspect of ancestor; IDA direct assay; ISO sequence orthology

Genes annotated directly (1):
- Il9r: enables, IDA PMID:7966560; IBA; ISO

GO term: interleukin-9 receptor activity
Combining with interleukin-9 and transmitting the signal from one side of the membrane to the other to initiate a change in cell activity.
Identifier: GO:0004919
Synonyms: IL-9 receptor activity; IL-9R
Parent terms: is a cytokine receptor activity
